Gene set: actin crosslink formation
Species: Homo sapiens
Database: Harmonizome dataset GO Biological Process Annotations 2025
Description: The process in which two or more actin filaments are connected together by proteins that act as crosslinks between the filaments. The crosslinked filaments may be on the same or differing axes. (Gene Ontology, GO_0051764)
Link: http://amigo.geneontology.org/amigo/term/GO:0051764
Set type: biological process
Association: gene-biological process associations from curated gene annotations
Measurement: association by literature curation

Genes (12):
FLNA, AIF1, GAS2L2, EPS8, GAS2L3, BAIAP2L1, DPYSL3, TOX4, BAIAP2, BAIAP2L2, GAS2, GAS2L1
